# classic citrullinemia

Organism: Xenopus laevis
Source: Alliance of Genome Resources disease annotations
Evidence codes: IEA electronic annotation

A citrullinemia that has material basis in homozygous or compound heterozygous mutation in the ASS1 gene, which encodes argininosuccinate synthetase, on chromosome 9q34.

Associated genes (2):
- ass1.L (argininosuccinate synthase 1 L homeolog): implicated via orthology, IEA based on ASS1 (Hsa)
- ass1p.S (argininosuccinate synthase 1 pseudogene S homeolog): implicated via orthology, IEA based on ASS1 (Hsa)

Identifier: DOID:0070340
Synonyms: argininosuccinate synthase deficiency disease; argininosuccinate synthetase deficiencies; Argininosuccinate Synthetase Deficiency; ASS1-RELATED DISORDER; ASS deficiencies; ASS Deficiency
Parent terms: is a citrullinemia
